Organism: Drosophila melanogaster
Source: Alliance of Genome Resources disease annotations
Evidence codes: IEA electronic annotation

Associated genes (1):
- SMC1 (Structural maintenance of chromosomes 1): implicated via orthology, IEA based on SMC1A (Hsa)

Disease: developmental and epileptic encephalopathy 85
A developmental and epileptic encephalopathy characterized by onset of severe refractory seizures in the first year of life, global developmental delay with impaired intellectual development and poor or absent speech, and dysmorphic facial features that has material basis in heterozygous mutation in the SMC1A gene on chromosome Xp11.
Identifier: DOID:0070380
Synonyms: DEE85; developmental and epileptic encephalopathy-85 with or without midline brain defects; early infantile epileptic encephalopathy 85; early infantile epileptic encephalopathy 85, with or without midline brain defects; EIEE85
Parent terms: is a early infantile epileptic encephalopathy; is a X-linked dominant disease; is a developmental and epileptic encephalopathy
